# leading edge membrane

Organism: Gallus gallus
Source: Gene Ontology annotations
Aspect: cellular component
Evidence codes: IBA biological aspect of ancestor; IEA electronic annotation

The portion of the plasma membrane surrounding the leading edge of a motile cell.

Genes annotated directly (1):
- ARHGAP44 (Rho GTPase activating protein 44): is active in, IBA | located in, IEA

Genes annotated directly: located in, IEA (5):
CDC42, EPHA2, DOCK8, MYO1G, PTPRK

Further genes annotated to more specific terms (97):
PIP5K1A, SLC1A2, SPATA13, JCAD, LAMP5, SLC39A6, PLEKHA1, SH3BGRL3, TRPV1, SH3YL1, USH2A, EEF1A1, AKAP5, MTSS1L, EPS8L2, KCNB1, EPB41L5, GABRA1, LOC107050775, FAM107A, PLCG1L, PTPRJ, SYNJ2, HIP1R, ARF6,
KANK1, ITGB1, DPP4, MACF1, ERBB2, RIPOR2, EGFR, KCNC2, RAB40B, SYNE2, ATP6AP2, GABRE, ITGB3, INPP5K, MYO1C, RAP2A, APPL2, SPTBN1, THEM4, AIF1L, CLCN2, NCKAP1, GABRA5, ADAM17, PSD2,
PSD, EPS8, APC2, GABRG2, TESC, GABRG1, PACSIN2, LOC101750560, PACSIN1, GABRA3, PLCG2, SHISA9, ARHGEF2, SHISA8, PDXP, PLCG1, KCNC4, PSD3, SGCE, TLN1, MYO6, FGR, BMX, FAP, SRC,
APC, DLC1, PPP1R19B, KCNC1, PLXND1, ADGRV1, CNTNAP2, PLA2G4F, WWC1, A0A8V0ZI40, DAGLA, PLEK2, ITGAV, GPER1, PLEKHO1, GABRA6, C2CD5, SHISA6, GABRA4, RAC1, MTMR9, ANTXR1

Identifier: GO:0031256
Parent terms: is a cellular anatomical structure; part of plasma membrane; part of cell leading edge
Child terms with annotated genes: lamellipodium membrane (14); ruffle membrane (57); neuron projection membrane (30)
